gga-miR-1783
Gallus gallus, miRDB v6.0

Method: targets predicted by MirTarget, scored from 50 to 100; a score above 80 is most likely real

Predicted targets, score 80 to 90 (96):
- DPH6 (diphthamine biosynthesis 6)
- INTU (inturned planar cell polarity protein)
- MBTPS2 (membrane bound transcription factor peptidase, site 2)
- AREL1 (apoptosis resistant E3 ubiquitin protein ligase 1)
- TNFAIP8L3 (TNF alpha induced protein 8 like 3)
- MSLN (mesothelin)
- FOXO4 (forkhead box O4)
- PPP1R2 (protein phosphatase 1 regulatory inhibitor subunit 2)
- CREB5 (cAMP responsive element binding protein 5)
- DPP9 (dipeptidyl peptidase 9)
- KCNG3 (potassium voltage-gated channel modifier subfamily G member 3)
- POT1 (protection of telomeres 1)
- SAP130 (Sin3A associated protein 130)
- TTLL7 (tubulin tyrosine ligase like 7)
- SLC35D2 (solute carrier family 35 member D2)
- MACC1 (MACC1, MET transcriptional regulator)
- PLEKHD1 (pleckstrin homology and coiled-coil domain containing D1)
- PAK3 (p21 (RAC1) activated kinase 3)
- SLC12A9 (solute carrier family 12 member 9)
- NFASC (neurofascin)
- FRMD4B (FERM domain containing 4B)
- IDUA (iduronidase, alpha-L-)
- MAP7 (microtubule associated protein 7)
- SLC1A2 (solute carrier family 1 member 2)
- TMED10 (transmembrane p24 trafficking protein 10)
- OSBPL3 (oxysterol binding protein like 3)
- DGKD (diacylglycerol kinase delta)
- ZNF362 (zinc finger protein 362)
- ABTB1 (ankyrin repeat and BTB domain containing 1)
- LRRC2 (leucine rich repeat containing 2)
- GPER1 (G protein-coupled estrogen receptor 1)
- HTRA3 (HtrA serine peptidase 3)
- BCL9L (BCL9 like)
- C6orf106 (C6orf106 homolog)
- GINS1 (GINS complex subunit 1)
- SORCS3 (sortilin related VPS10 domain containing receptor 3)
- AGBL1 (ATP/GTP binding protein like 1)
- KANSL3 (KAT8 regulatory NSL complex subunit 3)
- FAM107B (family with sequence similarity 107 member B)
- LOC430496 (protocadherin beta 11)
- WBP11 (WW domain binding protein 11)
- CAPN9 (calpain 9)
- PRKCB (protein kinase C beta)
- SLC35E1 (solute carrier family 35 member E1)
- CLRN3 (clarin 3)
- MYORG (myogenesis regulating glycosidase)
- IGDCC3 (immunoglobulin superfamily DCC subclass member 3)
- SLC44A1 (solute carrier family 44 (choline transporter), member 1)
- GSTT1 (glutathione S-transferase theta 1)
- CIMIP1 (ciliary microtubule inner protein 1)
- BBS9 (Bardet-Biedl syndrome 9)
- LOC124416954 (heat shock 70 kDa protein 12A-like)
- ANP32B (acidic (leucine-rich) nuclear phosphoprotein 32 family, member B)
- RIMS4 (regulating synaptic membrane exocytosis 4)
- LVRN (laeverin)
- GOLPH3 (golgi phosphoprotein 3)
- B4GALT1 (beta-1,4-galactosyltransferase 1)
- PSD3 (pleckstrin and Sec7 domain containing 3)
- DPAGT1 (dolichyl-phosphate N-acetylglucosaminephosphotransferase 1)
- ATRN (attractin)
- ZC3H3 (zinc finger CCCH-type containing 3)
- CACNA2D3 (calcium voltage-gated channel auxiliary subunit alpha2delta 3)
- PUF60 (poly(U) binding splicing factor 60)
- LOC121106434 (thymic stromal cotransporter homolog)
- ALDH1A3 (aldehyde dehydrogenase 1 family member A3)
- NOX4 (NADPH oxidase 4)
- FIBIN (fin bud initiation factor homolog (zebrafish))
- BBS5 (Bardet-Biedl syndrome 5)
- MFN2 (mitofusin 2)
- GAN (gigaxonin)
- LSM11 (LSM11, U7 small nuclear RNA associated)
- EPB41L4B (erythrocyte membrane protein band 4.1 like 4B)
- BIN1 (bridging integrator 1)
- VOPP1 (vesicular, overexpressed in cancer, prosurvival protein 1)
- KPNA1 (karyopherin subunit alpha 1)
- CFAP96 (cilia and flagella associated protein 96)
- MKNK1 (MAPK interacting serine/threonine kinase 1)
- DUSP3 (dual specificity phosphatase 3)
- ADGRB1 (adhesion G protein-coupled receptor B1)
- TXK (TXK tyrosine kinase)
- NSMF (NMDA receptor synaptonuclear signaling and neuronal migration factor)
- CELF1 (CUGBP Elav-like family member 1)
- CDC42BPA (CDC42 binding protein kinase alpha)
- PLEKHA5 (pleckstrin homology domain containing A5)
- ADHFE1 (alcohol dehydrogenase, iron containing 1)
- NEIL3 (nei like DNA glycosylase 3)
- EXOC5 (exocyst complex component 5)
- KCNK9 (potassium two pore domain channel subfamily K member 9)
- ZBTB10 (zinc finger and BTB domain containing 10)
- NCEH1 (neutral cholesterol ester hydrolase 1)
- PDXK (pyridoxal (pyridoxine, vitamin B6) kinase)
- LOC101748352 (zinc finger protein 91-like)
- ELAVL2 (ELAV like RNA binding protein 2)
- HLCS (holocarboxylase synthetase)
- ABCC9 (ATP binding cassette subfamily C member 9)
- H2AC34 (H2A clustered histone 34)

Predicted targets, score 90 to 100 (34):
ARHGEF18, CLMN, COMMD2, CX3CL1, DSG2, GABPB1, GHRH, HAUS2, HIBADH, HS2ST1, HSD17B11, HSD17B13, IL2RB, KLF12, LOC101751545, LOC107049174, MAPRE1, MDM4, MPP1, NCOA7, NFAT5, OTUD7A, PPP1R8, RAP2A, RC3H1,
RFLNA, RIC8B, SMAD9, SUCO, TBC1D1, THL, TSHZ2, ZMAT4, ZNF652

Transcript models since retired from RefSeq, score 80 or more (119):
- XM_001233980
- XM_003641759
- XM_004936770
- XM_004940072
- XM_004943587
- XM_004945799
- XM_004945854
- XM_004947920
- XM_015273158
- XM_015273159
- XM_015277937
- XM_015277945
- XM_015278135
- XM_015279003
- XM_015279004
- XM_015279946
- XM_015280736
- XM_015280903
- XM_015281831
- XM_015281832
- XM_015281833
- XM_015281836
- XM_015281838
- XM_015281918
- XM_015283221
- XM_015283222
- XM_015283223
- XM_015283224
- XM_015283225
- XM_015283226
- XM_015283228
- XM_015283508
- XM_015283509
- XM_015283510
- XM_015283511
- XM_015283512
- XM_015283514
- XM_015283515
- XM_015283520
- XM_015283950
- XM_015283951
- XM_015284514
- XM_015284515
- XM_015284758
- XM_015286013
- XM_015286014
- XM_015286657
- XM_015286893
- XM_015287080
- XM_015287588
- XM_015287683
- XM_015288398
- XM_015288462
- XM_015289832
- XM_015290532
- XM_015290534
- XM_015290535
- XM_015290536
- XM_015290537
- XM_015290538
- XM_015290539
- XM_015290540
- XM_015290541
- XM_015290832
- XM_015291390
- XM_015291564
- XM_015291572
- XM_015291576
- XM_015291577
- XM_015291583
- XM_015291593
- XM_015291870
- XM_015291876
- XM_015291883
- XM_015291886
- XM_015291892
- XM_015291896
- XM_015291903
- XM_015291912
- XM_015291924
- XM_015291932
- XM_015291936
- XM_015291953
- XM_015291960
- XM_015291980
- XM_015291988
- XM_015292584
- XM_015292585
- XM_015292586
- XM_015292588
- XM_015293332
- XM_015293981
- XM_015294159
- XM_015294432
- XM_015294436
- XM_015294751
- XM_015295800
- XM_015297242
- XM_015297246
- XM_015297247
- XM_015297488
- XM_015297491
- XM_015298904
- XM_015298905
- XM_015298907
- XM_015298908
- XM_015298909
- XM_015298910
- XM_015298911
- XM_015298912
- XM_015299096
- XM_015299375
- XM_015299376
- XM_015300164
- XM_015300165
- XM_418499
- XM_419313
- XM_421181
- XM_429188
